Relations of Homo sapiens FLT3 in MSigDB transcription factor motif sets, through Pathway Commons

FLT3 has its expression controlled by ARNT; E4F1; MAX; MYC; MYCN; RUNX2; TCF3.